Organism: Rattus norvegicus
Source: Alliance of Genome Resources disease annotations
Evidence codes: IEA electronic annotation

Associated genes (1):
- Rsph1 (radial spoke head component 1): implicated via orthology, IEA based on RSPH1 (Hsa)

Disease: primary ciliary dyskinesia 24
A primary ciliary dyskinesia that is characterized by autosomal recessive inheritance with sinopulmonary infection and subfertility and has material basis in homozygous or compound heterozygous mutation in the RSPH1 gene on chromosome 21q22.
Identifier: DOID:0110628
Synonyms: CILD24; CILIARY DYSKINESIA, PRIMARY, 24, WITHOUT SITUS INVERSUS; RSPH1-RELATED CONDITION
Parent terms: is a primary ciliary dyskinesia
